Organism: Canis lupus familiaris
Source: Gene Ontology annotations
Aspect: biological process
Evidence codes: IEA electronic annotation

Genes annotated directly (1):
- PRKCD (protein kinase C delta): involved in, IEA

GO term: phospholipase C/protein kinase C signal transduction
An intracellular signaling cassette that starts with activation of phospholipase C (PLC) activity and ends with the activation of protein kinase C (PKC). PLC produces inositol 1,4,5-trisphosphate (IP3) and diacylglycerol (DAG). IP3 regulates the opening of calcium channels in intracellular calcium store, leading to the release of calcium into the cytosol. Calcium and DAG activate protein kinase C (PKC), which in turn activates downstream effectors. This cassette is often part of the phospholipase C-activating G protein-coupled receptor signaling pathway.
Identifier: GO:0141212
Synonyms: PLC/PKC signaling; PLC/PKC/PKD signaling
Parent terms: is a intracellular signaling cassette
